dolichol-phosphate-mannose synthase complex
Xenopus tropicalis, Gene Ontology annotations

A protein complex that possesses dolichyl-phosphate beta-D-mannosyltransferase activity; contains a catalytic subunit, a regulatory subunit, and a third subunit that stabilizes the complex. In human and several other metazoa, the subunits are named DPM1, DPM2 and DPM3, respectively.

Identifier: GO:0033185
Synonyms: dolichyl-phosphate beta-D-mannosyltransferase complex; DPM synthase complex
Parent terms: is a mannosyltransferase complex
Aspect: cellular component
Evidence codes: IBA biological aspect of ancestor

Genes annotated directly (2):
- dpm2 (dolichyl-phosphate mannosyltransferase polypeptide 2, regulatory subunit): part of, IBA
- dpm3 (dolichyl-phosphate mannosyltransferase polypeptide 3): part of, IBA
